TG(14:0/20:3n6/22:5(4Z,7Z,10Z,13Z,16Z))
Homo sapiens, Harmonizome dataset HMDB Metabolites of Enzymes

Link: http://www.hmdb.ca/metabolites/HMDB42623
Set type: metabolite
Association: protein-metabolite associations by manual literature curation
Measurement: association by literature curation

Genes (34):
APOA4 CPT1A LIPG CD36 PNPLA3 APOA1 PNLIPRP2 CETP PNLIP CPT1B APOB CES1 LIPA PLB1 PNPLA4 P4HB MOGAT1 PNLIPRP1 LPL SLC27A1 CEL LIPC DGAT2 LIPE APOC3
MOGAT2 APOA5 DGAT1 LIPF MTTP MOGAT3 APOE CPT2 MGLL
